Organism: Danio rerio
Source: Gene Ontology annotations
Aspect: biological process
Evidence codes: IEA electronic annotation

Genes annotated directly (2):
- ltc4s: involved in, IEA
- alox5ap (arachidonate 5-lipoxygenase activating protein): involved in, IEA

Further genes annotated to more specific terms (1):
ggt5a

GO term: leukotriene metabolic process
The chemical reactions and pathways involving leukotriene, a pharmacologically active substance derived from a polyunsaturated fatty acid, such as arachidonic acid.
Identifier: GO:0006691
Synonyms: leukotriene metabolism
Parent terms: is a icosanoid metabolic process
Child terms with annotated genes: leukotriene biosynthetic process (3)
